Set: RAD21 HepG2 hg19
Species: Homo sapiens
Database: Enrichr library ENCODE TF ChIP-seq 2015
Set type: target genes near binding peaks of a transcription factor in ChIP experiments
Resource: http://genome.ucsc.edu/ENCODE/downloads.html

Genes (2685):
GFI1, NDUFV1, MRPL12, NMT2, TBX1, NFKBIL1, FGGY, PSMD3, SLC2A1, AOPEP, DAGLA, FBXO7, CD80, SDHAF4, MIR197, NUDT17, PXT1, DRC2, HROB, FAM222A, LOC146336, BTBD19, MIR3196, LOC440288, ARHGAP17,
GRIN3A, PCDHGB7, PARD6B, PHB2, CDK6, BIRC2, SLCO4C1, KDM4C, FAM50B, PROC, ZNF280D, RBM17, PRKAB2, SLC26A6, DPAGT1, CNOT8, STAP2, ABRAXAS2, SLC29A3, IER2, FZD4, MLNR, ZNF821, CELF1, SLC35B4,
RPS16, LOC648691, DHRS13, ERCC5, CBLN2, LOC400236, ADAT2, MANBAL, MEIS2, TNFRSF10A-DT, CDC37L1, ESYT1, NSMCE1, CDC42EP2, KYAT1, LOC100288428, SLC35E3, FABP1, TOM1L1, ABCA17P, WRAP73, ATP6V0E2, TM2D3, RPL26L1, PPP1R3E,
GDF15, LOC100288432, ZMPSTE24, SPATA7, PRECSIT, MED23, LHFPL5, AJUBA, PALM3, POLE4, ZNF268, BPIFB1, DDX24, CCDC163, RBPJL, TACO1, EPS8, TRMT6, P4HA1, ZKSCAN3, LRRTM3, DECR2, APOL4, SERPINA11, CEMIP,
MAPK8IP3, GPATCH11, ZNF17, SERPINB9P1, ABHD3, COXFA4L3, GATAD2A, SRGAP3, CSTF1, CNEP1R1, MRPL39, MON2, ATAD2B, ELP6, BEND3, CDCA7, HSBP1L1, ZNF648, CWF19L2, PEX6, MCL1, TRAM1, GLTP, RHOC, RWDD3,
PRKCG, ZER1, ZNF25, AASDH, PRCP, SAC3D1, LINC00574, METAP1, FLT3LG, SNX17, CALM2, METTL18, GGA2, SDHAF1, BTBD17, CX3CL1, FZD9, HSPA4L, ABCG8, SPRY4, SYNJ2BP, SELL, ZEB2, CNIH1, JUP,
RPSA, LOC80054, VRK2, GTF2E1, CDK5RAP1, KBTBD2, NEK4, DMAC2, ZNF778, LOC283050, KIZ, ANKRD39, FBXW5, UGDH, PTGER1, WRAP53, HTRA2, ROM1, ARHGEF28, DYNC2I1, GREB1L, SMIM8, VCF1, TERF2, C6orf89,
C7orf57, ARHGAP29, MRM2, ALCAM, FLJ40852, FAM241B, BTBD18, SEPSECS, ZDHHC6, NHERF1, PCDHGA2, IRF9, GPX2, PRICKLE3, TAF12, TXNDC12, TRMT5, PPID, EVA1B, TRIQK, EXOSC9, OAS3, PLD1, RTCA, UQCRC1,
ZNF614, SLC39A3, CST9, ZNF669, SAE1, TMEM179B, RNF216P1, REX1BD, RCC1L, TRMT61B, TTC31, RPS27, LUC7L2, HADHA, SPAG7, EMG1, LGR4, PIGC, RELT, RAB18, LOC100131496, ACKR3, MAPKBP1, TMEM116, PRSS41,
TLR10, MSANTD3, ZNF670-ZNF695, COPB1, AGBL3, RUFY2, TMT1B, SF3B5, MARS1, LOC730668, ATP7A, PARP1, ZNF341, SERPINF2, TNS3, UBE2K, TMED9, SIX5, PRDX1, LOC100134229, LSM11, VTA1, USP12, LOC100270804, GEM,
VPS26C, CPSF4L, POLR3E, FKTN, PET117, DNAJC24, ACP2, ZNF266, SEMA3C, IER3, NMNAT1, PSMA4, NPLOC4, C2CD4A, MAN2A1, CISD3, GOLGA5, TAF11, CD99P1, CCDC107, ZNF701, ALDH7A1, SULF2, MAPKAP1, IFT70A,
PPIF, H1-10, PIGU, ERP29, LOC100507217, TIGD4, GPCPD1, COA1, FRA10AC1, CST3, KLHL7, LOC100288846, DPH7, CFAP119, SMPD2, MTSS1, PLA2G3, SLC22A11, GPR156, ITGA1, NOL9, ZNF582, CRBN, THOC5, SLC25A48,
RBM47, FANCI, CETN4P, DDX20, SURF6, ATG9A, LINC01547, POMGNT2, PPIL4, RNF150, C1R, IRAK2, BTN2A1, ZNF613, SORL1, RPL11, BUD23, GGNBP1, MORF4L2, CHRNA2, ESR1, RAI14, NDUFS7, TF, CCDC88A,
ACSL5, LIAT1, WEE1, SNTB1, ZMIZ1, NCEH1, IGBP1, RRBP1, PIR, HNRNPM, MIRLET7I, TMEM150A, SPATA20, ANKRD26, ADAM17, RBMS1, TEAD1, GYS1, MXD1, ZNF337, ARL2, GADD45A, CXADR, LINC02913, UBAP1,
ALG13, CSRNP2, MYO1E, SCN2A, EI24, EIF2B3, MEGF9, SEC22B, RHOB, INPP5F, AMACR, PCSK5, CSDE1, PRPF18, MIS18BP1, AFDN-DT, SDHD, BLTP3A, METTL3, KIAA1191, FLVCR1-DT, DCAF4, VMA12, STAU2, ANGEL2,
IKZF3, GALNT2, LOC100131564, STRA8, RP9P, TMEM65, MAP3K5, RFT1, SORT1, ZDHHC9, PLA2G4D, ACADS, SNF8, SPAST, DIAPH1, SYVN1, ALDH2, KTI12, MRPS31, NDST2, TSEN15, LOC100507250, EPHA1, BCAS2, MTFP1,
MED11, CLCF1, ABTB2, LOH12CR2, TOMM20L, ZNF626, YAE1, NDST3, PCDHB10, CUEDC1, RAI1, CAMLG, KAT7, YTHDF2, SH3RF2, ARL4A, TCF12, LOC100507203, ABHD2, C1RL, F2, PYROXD2, CASP4, SPEF1, SLC25A39,
LINC02716, KIF20B, C1S, HIBADH, TNFRSF10B, TNR, ZC4H2, BATF2, SEM1, DIP2B, PDGFD, STARD10, ESAM, CLDN1, AFF1, SERINC5, AMOTL2, CWF19L1, ANO3, LINC01588, CFAP69, SMIM29, TUFM, NECAP2, RPRM,
UTP6, NDUFA2, SUCLA2, RPP14, RADIL, SNRPE, MOB1B, CCDC63, ATN1, KIFC3, NFIA, NABP2, MALSU1, ZNF230, BCAS3, CLUL1, NIP7, ANXA2P2, DERA, ADAP1, AAAS, FHIP2A, HEXIM2, STK35, EXOSC3,
ADGRF3, PLEKHA7, HOMER3, SF3B1, NPY1R, RNF34, SDC2, FXR2, RPL36, TRAPPC5, ONECUT1, FAM78A, ITPR2, PHLDB2, NR2C1, SLC75A1, ENPP1, HEBP2, KIF21A, TPST1, FRMD6-AS1, LRRC4C, GRK2, CFAP126, DDX46,
ZKSCAN8, MIR3615, OTUD3, SCAMP1, GLIPR1L1, FTCD, ZC3HAV1, RIOX1, COXFA4, IL17REL, NCMAP, SLC23A2, SEMA3G, TBL1X, TAFA2, POLE2, ARHGEF16, DAO, ZNF611, EXD3, RPPH1, TBXAS1, UCK1, CD274, SYS1,
MACROH2A2, CNOT2, HYCC2, RPL36A, GPAA1, PNRC1, BLOC1S5-TXNDC5, KCTD18, NCOA3, FAT1, STIP1, BICDL3P, USP8, LOC100288181, CALB2, LOC100271836, HHEX, NBEAL2, SETD6, BBOF1, KCNF1, ZNF451, TBC1D25, GPR37L1, TSNAX,
TBC1D8, NOB1, ADAM10, SS18, LPGAT1, BOLA3-DT, KLF3, ZNF620, ZNF644, IQGAP2, AGFG1, CCDC6, DRAM1, SNHG20, COX8C, RBM34, CUL7, FSD1L, ZBTB7A, PLEKHM3, LOC100268168, COL21A1, LYRM9, RERG, SPTSSA,
ZC3H10, SMOC1, ZMYND12, INO80B-WBP1, CASTOR3P, IBA57, LOC100506668, RASGRP1, AAMP, SAXO5, TMEM272, LOC285540, ERMARD, SPRYD7, TMOD3, FAM162A, ARMC5, LOC100499194, BIRC3, PCDHA10, LDHD, ADRA2C, RAD51D, S100A1, GDPD1,
SSUH2, BMP2K, FAAP24, METTL2A, RPIA, CDC123, DPH6, IFRD2, NME1, TMEM219, RFK, MRPL53, H4C5, PRORSD1P, G6PC1, RTN4R, AGAP2-AS1, ACOT11, GRHPR, TRPC4AP, FABP5, MIR143, FNIP2, NLE1, SIRT5,
CRIPT, TBL2, LOC100507501, EXT2, HAS3, SIPA1L3, DSP, SLC45A4, PCIF1, CHMP3, ADAMTSL4, DENND4B, KLHL23, TTC33, REDIC1, FZD1, MTNR1A, ASH1L, ACSM5, H2AX, INTS14, MRRF, INTS1, EML3, WDR41,
VTN, UBE2D3, NSL1, PCDHB14, TTLL4, ALKBH5, C1orf220, THPO, SNX29P1, ZNF646, SIRT4, PCDHGB2, ERMN, TM4SF5, TMEM278, ERBB2, MYO7A, SLC27A2, HMOX1, POLH, URI1, NDUFB3, ARL2-SNX15, MRPL52, SPOCD1,
SLC14A2, LOC728723, SNRPD1, SEC13, CISH, ECI1, IVNS1ABP, MORN2, RSPH3, LAMTOR5, NEAT1, PPP2R3C, MXI1, SIK1, DNLZ, HOOK2, ETV5, JAK2, EXD1, SLC25A51, BRD9, PLEKHF2, VPS33A, ZNF148, CDK17,
SNX3, BLOC1S5, MARCHF5, TK1, PAIP2, FRG1, FAM225B, AHR, S100PBP, ELAPOR2, AMFR, LOC441009, AGXT, TMEM44, PHOSPHO2, MED12L, TBX21, EIF3G, CYB5R4, RMDN1, TMED8, ANKRD1, RASSF6, NCKAP1, NT5C,
POLM, NCBP3, EDN1, CLK1, C5AR1, GGT1, REL, BCRP2, STAM2, WDR93, ZNF786, MRPL44, PLPPR1, MINDY2, AKAP12, TRIP4, KDELR1, ARHGEF39, KCTD13, PUS10, ANXA2R, DEF6, SELENOP, MIR1539, APBB2,
LRRC8E, ERMP1, HPCA, ATP5ME, PIK3R1, JUN, MIR4492, FAM149B1, SGCE, TSLIG3C, UGP2, SOCS2, ITPK1, GTPBP10, ITPR1, PHAX, SCG2, SLC7A11, NAE1, EEF2K, BRF2, BCAR3, FRG1BP, RBM4, DIRC3,
SACK1D, SPP1, PGBD1, FBXL9P, AKAIN1, LOC100616668, SRP14, PDGFRL, VSNL1, HES6, MED8, GNPTAB, FLRT3, KYNU, RPUSD2, MANBA, GINS1, LTBR, MIF4GD, POGLUT3, LOC340037, LOC100129662, ATAD5, TMEM11, RCAN3,
ANKRD65, SVIL, GYG1, CCDC121, SRSF4, VASN, CMC1, PCDHA13, CLTB, FAM171A2, ZC3H6, KARS1, MLXIPL, SH3GL1, ZNF221, PROZ, RNF144A, ABLIM3, ACO1, LOC100130890, DNMT3B, FAM220A, NCKIPSD, TSKU, ALG8,
RSF1, POR, POLR1F, TMCO1, MRPS33, ZNF326, ECD, TIMMDC1, BDH2, CLGN, RILPL2, LOC284294, ZNF417, CATSPER4, BECN1, EXOSC1, TNS1, JMJD1C, TMC7, C8B, ZNF33B, SNORD104, OMA1, ANKRD44, PERP,
SUGT1P3, EFHD1, SVIP, TACR1, SPOCK1, PPP1R3C, DIP2A, GPR160, NLRC4, ANKRD11, GLG1, STYK1, LOC389634, ADH4, FLNB, RABGGTA, LRRFIP2, POU5F2, S100P, GGACT, ZNF354A, PKN3, CNNM4, LITAF, DXO,
ARPC4-TTLL3, RASGRF2, AP4B1, ALKBH2, CNKSR1, ZNF512, RNF224, ANKRD52, ADORA2B, KLHL9, CREG2, HPD, IRAG1-AS1, MAP3K1, IL6R, NAT10, ENDOG, FRAT1, IFT38, LIMK2, GPHA2, NAA20, LOC100505478, GNAS, ZNF224,
BRCA1, MIR148A, POLR3F, APTX, DNMT1, C16orf46, USP2, RRS1, ALDH1B1, FLJ43390, CDIPT, AKAP5, KBTBD6, LOC389247, SELENOT, PCDHB18P, MAP2, ACSF3, MAFB, MYH10, GATAD1, HNRNPUL1, EID2B, MSL1, ST6GALNAC2,
DUSP1, HINT1, NRG2, FAM66B, PCDHB11, PRDM4, FGF9, CAPN1, MYC, MRPS6, CNNM3, MISO1, CGRRF1, LOC100288069, SGPL1, SCRN2, UPF1, TMED4, ZFAND6, CEBPB, KBTBD7, TIMCC, CDCA5, FABP5P3, LOC645431,
ALOXE3, TMEM67, ORC3, RNF146, KLHDC7A, DNTTIP2, PLPP6, SLAIN2, GEMIN2, GIT2, TTC13, C3orf80, PANK2, PCDHGA10, PPA2, OSBPL6, NEURL2, DSC2, PLCXD2, ARG2, SF3B6, KDM3B, LOC100379224, RPL13, SREK1IP1,
MEST, NEDD4, H4C4, ATG16L1, NUP50, TGFBR2, HSDL1, ZCCHC3, CA13, MARVELD2, APOA1, PREB, PHOSPHO2-KLHL23, PSMA3-AS1, CACTIN, FAF2, SPG7, TRAPPC12, KLF6, ACOT13, DCDC1, SLC25A20, DOCK4, RBCK1, RRP1,
ASAH1, GABPB1, ATP5F1E, ZNF527, WDFY1, PDSS2, NDUFA7, TMED1, ADAM22, ZNF569, USP25, TDP2, ABCD2, ZSCAN32, GLUL, PPP3CA-DT, LOC100506746, TSNAX-DISC1, OR2L13, GLOD5, ADPRS, PNPLA4, SH3KBP1, KHK, CASP10,
DNAJB12, ATL2, GPKOW, MOB3B, FAM241A, COPS4, ACSL1, KRTCAP2, ITGA2, RBM12, ZNF573, NSUN5, CNPY2, MRPL20, LSM4, ZNF345, MCIDAS, FASTKD5, ZNF205-AS1, PCCA, FITM2, DENND10P1, HNRNPLL, HNMT, MRPL33,
DPY19L1, EXD2, GATA4, LOC100505676, DCTN1, POMT1, ABCG5, PDE4A, C11orf65, MTMR9LP, CPN2, THG1L, ISG15, IK, KLHL20, PMPCB, ZNF688, PDXK, SCRN3, CDS2, SASH1, STK17A, WDHD1, DDX47, UGT2A3,
MRPS23, DNAJC19, PARM1, ZNF436-AS1, ZNF34, PRPSAP1, STK10, TDG, MIR145, CEP104, ANTXR1, DENND6B, AUP1, TMEM14A, TBC1D19, MBTPS2, LOC730101, CTR9, SDHAP3, GDE1, ANKRD18DP, DEPP1, RIBC2, MEAF6, FOXN3,
SYNRG, ARPC3, DTD1, MAPK8IP1, MED27, ADGRG6, SNORD115-47, PRDX5, NUP214, MTRES1, MIR1322, GAB1, KLHDC9, SCN3A, GPRIN1, SLC25A21, COQ10A, FAM47E-STBD1, ZNF629, SLC50A1, SH3RF1, PSMD11, ALPL, ZNF747, BBS5,
LOC645513, CBLC, RAB30, HIBCH, KATNBL1, DBNDD1, LOC100630918, LRRC49, MRPS2, NDUFS5, ATG16L2, DCP1B, PAK1, AMBP, HYKK, EIF2S3, POLR2H, DHX8, LOC153684, LOC100506474, UQCC2, LOC151534, LZTS3, TFIP11, SLC16A10,
NPM2, TSPAN6, LIN54, EEA1, PHLPP1, MANEAL, EIF5B, PCGF5, PEX3, GAB2, ELOVL2, SH3GLB1, RTL10, LOC100507266, PPP1R8, PXK, PIPOX, FOXA3, RTKN, KANK4, NADK2, CIDECP1, NPPC, SLC36A1, HEATR5A,
CACNG7, TLR1, TLCD1, ATG4B, FAM225A, OAF, ZNF526, POU2AF3, GMPS, C1orf52, SLC22A9, GAR1, LLGL2, GPD1, DAB2, MTERF1, KHDC4, ISM1, SCARNA2, BAK1, ZGPAT, KCNJ11, PLS1, EIF4EBP3, RPS7,
MBNL2, SGK3, MGST2, JADE2, SNHG12, ZNF503, GSPT1, HSF2BP, TAF1B, APOA5, NAA80, TM4SF1, ANO6, PSMA1, ATXN1, GRIK4, EHD1, DRG1, LRRC8C-DT, PXYLP1, F12, TINF2, MIR1247, ZNF814, DNAJC18,
SLC51B, TEDC1, CEP126, NTRK2, DNAJC11, CHD2, WFDC10A, ECE2, HPS5, MAST2, SECISBP2L, LOC100131060, AHSG, LMBR1L, MYO5B, F2R, AOX1, B4GALNT1, MMP17, CLSTN2, CCDC15, EEPD1, FOXN2, SCAI, SAT1,
EPDR1, ZFPL1, MELTF, SCO1, LINC00466, CTNNB1, CENPV, N4BP2L2, PCDHB7, ZNF282, DNAJC25, RCAN3AS, GOT2, SOCS4, XYLB, NEMP2, GNPDA1, TMC4, MICAL3, NDUFAB1, DNAAF1, WSCD2, KRI1, LOC100128164, STK16,
ARL4D, ZCCHC4, POLR3D, ZNF280C, DIP2C-AS1, ANKRD6, GYG2P1, NDRG1, SOCS1, ATP6V1G2, SLC25A36, PRSS50, DPH5, LDHA, SUPT4H1, NUBPL, FBXO4, FBXO34, SOS1, TCAM1P, PCDHA12, NT5C3A, HEATR1, DHODH, LRRC15,
MRPL38, PPP3CC, GOSR1, MOGAT3, RPS4X, TLR6, RNLS, FYN, DHX57, REEP5, FIBP, THBS1, U2AF1, CCDC7, LOC100506866, NCOA4, TMBIM1, JADE1, LOC100289211, SLC25A30, TEX261, ANKS4B, A2M, API5, VPS13A,
ABHD5, NAGPA, VPS35L, KIFAP3, USP30, UBA7, ABCC2, TMEM250, COX15, KLB, ABR, SNORD1C, MED4, MS4A15, RBM45, TSFM, LOC201617, PSMD1, FRY, RNF214, BTBD8, SUFU, LOC100129726, ZNF501, C15orf40,
CEBPA, NGEF, SNX18, RGS9, NSUN6, RIOK1, TGFA, RPH3AL, CCNB1, FRMD4B, DENR, SCN9A, MLLT10P1, TIMM8B, LYSET, LMTK2, MALAT1, IFT52, ZNF227, LOC100293516, SLC30A5, SPATS2, ZNF234, SSBP3, HADHB,
PCDHB8, MREG, CCN1, GLTPD2, RRP12, OCRL, POLR2C, ICE2, ATG2A, ZNF674, CPNE1, CLNS1A, PTPN1, INAVA, RGS7BP, SNHG11, TPPP3, BOLA3, NUP107, IGF2-AS, EMP2, SLC19A2, THOC2, TMEM184A, VPS13D,
TBC1D20, PHKB, TMEM51, FAM110B, CDC42SE1, PEX11A, EPHB1, STX12, ZNF790, FAH, CATSPERD, LOC100190940, IPO13, FMNL2, COIL, NEIL2, C1orf115, UBA52, ANKRD2, C3, HSD17B6, CNOT11, RGS10, CCND1, SLC13A5,
SHB, CARM1, LOC283194, PRPF6, PAK6, AXIN2, KIF9-AS1, SETD4, FAM169A, TMX4, AEBP2, UMPS, PACSIN2, LYZ, H1-10-AS1, ZNF805, PCDHA4, ARHGAP12, PARK7, BNIP3L, PPP2CB, SLC9A8, LAMC3, SRM, NR0B2,
DGAT1, TPD52L1, ABCA5, TYSND1, ENOSF1, CDKL3, STAG1, CITED4, COA5, INO80B, LRG1, CSK, OLFML3, THUMPD3, TMED3, ASH2L, SCARA5, CEMIP2, NIPAL3, AP5S1, PLK1, ALDH3A2, DHRS7, DUSP6, FCSK,
POLI, SMARCC2, TTR, PPIG, BCAS4, UEVLD, HMGN3, MARCHF8, KAT2B, ZNF843, RAB5IF, ZNF621, FN1, LPIN3, PARP2, STK39, FTH1, TYRO3, LRRC59, CCL20, PHTF2, HTR1E, SLC26A1, PCGEM1, KIF3B,
SNAPC5, SUGCT, TCF7L2, GUCY2EP, RARS2, POU2F1, FKBP3, LOC440356, ADPGK, PPL, THNSL1, MED17, GTPBP4, RAD50, N4BP2L1, IST1, C11ORF48, NID1, KIAA0232, SLC28A1, POLR2G, VPS25, EIF4A2, SLX9, AFMID,
TPH2, LEO1, HMGB3P1, NUMB, THUMPD1, EMC1, NEU1, ENAH, THSD1P1, ENDOD1, FDXR, PKP4, PCDHB13, POMK, COA6, KANSL3, IMPA1, RRP8, TTC5, CARNMT1, TCEA1, PDCD11, FNTB, SEC62, MRTFA,
CYB5B, INO80E, NUP43, FOXO1, ASB6, TXNRD1, SOX13, LOC339803, RAB32, LIX1, HACD1, DPP9, POLR3A, PLAGL2, ARHGAP22, NOP9, GRAMD1C, TSEN54, TAB1, APOBEC3C, PAGR1, SNAI1, TNFAIP1, DNMBP, PCDHGA11,
AQP3, TADA3, GALM, CAGE1, LOC100506714, F5, MAPKAPK3, GTF2H2C, LOC286002, SYT7, TMTC3, SCAP, LAMC1, ZNF180, ENTPD5, SOWAHC, HBQ1, KIF5B, PINK1, SRSF10, STAG2, NAIF1, YDJC, SPECC1, CAB39,
IFI27L1, EDC4, ANKRD20A11P, METTL21A, VDAC1, TUBBP5, XPO1, ZNF746, ATP6V0A1, NME1-NME2, TLE3, BAIAP2L1, MIR1323, FOXA1, USP3, MNAT1, RND3, KCTD8, MYO1D, VPS18, ADM, PELI1, NEK5, NUP42, CENPB,
QPRT, LOC728730, DLGAP1-AS1, HINT3, TMOD4, ADPRM, CHLSN, CCDC88C, RITA1, MERTK, CRLF3, FAM43A, PNMA1, VSIR, GAS2L1, RNF43, CCDC34, GPR3, YKT6, PLIN2, C1QBP, RIGI, AKAP9, PRRC2C, COG3,
PAN2, C1QL4, RAF1, C1GALT1, BMS1P4, LOC286190, SLC25A5-AS1, AKR1A1, ST3GAL5, MICALL1, TNFRSF21, RIF1, SNORD50B, COX6B1, HSD3B7, KCNG3, MIR138-1, VPS36, EPRS1, TIPARP-AS1, SLC37A2, CASP7, SERGEF, ESS2, TATDN3,
BPIFA2, MYH9, SPG11, PHKG1, AXIN1, PPP4R2, TIFA, GFM1, MRTO4, QDPR, GTSE1, DYNC2LI1, HAX1, KIF22, FBXO6, C5orf63, MIMS1, ANKRD31, TOP1, ZNF461, CLINT1, CUL4A, PDE3B, RPL36A-HNRNPH2, KIF5A,
TRIB3, ASAP1, ASGR2, PXN, TTLL10, FERMT2, HSD17B4, RABGAP1L, MIR320A, LOC388906, MIR2277, PIGO, PGLYRP2, MCF2L-AS1, NFE2, FOSL2, PPIB, TPTE2P1, TRIB1, ARL8B, ZNF781, DUSP3, LOC100506190, TDRKH, CFAP410,
SLC60A2, HIC1, CXorf58, HIF1A, FANCL, GP2, FASN, MELTF-AS1, LOC400604, LRRC75B, NUDT3, ATM, HEMK2, ASB8, LDLRAD1, IL17RB, ALG5, AREL1, CIRSR, ISG20, RPL37, EME2, ZNRF2, LOC100506649, GPR39,
ERLIN2, MRPL34, PCDHB12, HECTD1, ZNF799, MIR449C, GGCX, POLR3B, PPP1CA, SLC31A2, PEG3, PCDHB2, HECTD2, NUDT5, NEURL3, DECR1, DRAP1, HCN3, NIPA2, RNASE8, PSD3, CCDC87, ANP32B, RNF144B, FGD6,
SLC35D2, ZNF212, ZNF554, LOC728724, CCDC175, CLDN6, RIC8B, ALG10, LATS2, DDX6, TMEM106C, PRDX3, RPL29, GRPR, CYRIB, CDC73, PIGF, USP4, NSG2, GUSB, SRP9, NOXA1, PLCXD1, TBC1D9B, TCHP,
PSMD9, PDLIM1, MED18, ZSCAN16, CFAP43, RNF7, JAK1, ESPL1, LOC728066, APOC2, CCDC138, PCDHGB1, ABHD12, PPP1R7, LOC644838, ZNF638, ANKRD46, ZNF543, ZNF304, SERPINA6, RNF215, MB, LOC440117, LOC401588, SLC37A4,
MIR152, ESCO1, STAM, ODAD1, CILK1, MYH7B, POFUT3, MTMR6, DDIT4, ANK3, RGPD8, TTC39B, TESK2, SLX4IP, GNPNAT1, FAM8A1, SERPIND1, NIBAN2, ZC3H7A, RO60, MIR3656, COMMD8, ZNF324B, SF3A3, NAALADL1,
FOXA2, TXNDC9, HS3ST1, CRB2, KCNT1, FUT5, SURF4, HES1, PGBD2, AHCYL1, TMEM72, ZNF425, CGB1, ARV1, ARF6, UBOX5, UBFD1, ZNF433, ABCA2, ALG1, MRPL17, RB1CC1, DOP1A, POLR1H, OTUD7B,
LRIG3, NOC3L, FBXO46, TMEM134, MIR1538, IPO9, UQCRQ, ATIC, LOC284385, CADM1, BTC, RALGAPA1, MIR100HG, RARS1, RAPGEF3, TNFRSF11A, ZKSCAN4, SLC2A8, EIPR1, AMN1, ZNF696, MDM2, ARPC1A, PIP5K1B, RPLP0,
BUD31, SLC27A4, CPE, ZNF772, FCHO2, GALNT4, MYO5C, HPCAL1, LOC100130987, ZNF555, LCMT1, TMEM135, DDX18, LRRTM4, LOC727710, CCNJ, RNF2, MBNL3, PNN, LPP, SLC35A3, PSMD6, TOMM22, GATA6, SLC5A10,
CD7, MTMR9, KLHL27, MNMIP1, ZNF225, NRTN, HSPA2, MYSM1, ZBBX, EFCAB13, PPP6C, CNPY1, SBK2, LOC100507373, SLC17A9, PSMC3IP, POFUT1, AP2A2, DYNLT2B, GULP1, WDR55, BACE1, FUCA1, RASD1, ZC3H14,
GBE1, NDUFB2, ATP6V0D1, INKA2, MCFD2, NELFA, SEC14L1, SLC25A22, PDS5B, RBM19, CPEB3, ZNF354B, YTHDC2, NHLRC1, CPNE4, MAPK1IP1L, LOC148413, BDH1, SRXN1, ZDHHC1, TM7SF3, EARS2, BOD1L1, FANCD2, NHSL1,
SRGAP1, PRKN, PCCB, PEG10, PRKAA1, RGPD5, REV3L, ZNF44, RHCG, MRM3, EPS8L3, TERF2IP, COG2, AADAT, SYNM, TIPRL, CASP3, SLC38A6, TMEM170A, ZBTB33, MAT1A, PRMT7, ASNSD1, DEF8, CES3,
GPAT4, MBD2, UBE2Z, LOC100506686, HAUS7, FA2H, RAB12, EIF2B4, MAGOH, LRRC8C, TNKS2, EIF4EBP1, ZC3H12D, MYRF, LOC646278, SLC25A37, KRT8, NMUR1, NFAT5, ELOVL7, SLC7A6OS, GLRA1, RGMB, EID2, SLC38A4,
TRNAU1AP, ZMYM6, PXDC1, CFAP210, ZNF572, H2AC8, CREBBP, PIK3IP1, HDDC3, MAT2A, KCNH1, DYNLL1, SMTNL2, ZNF3, KIAA1549, RUFY4, IGFBP1, HLCS, MAP2K1, MYO1B, IFT56, TEN1, ALAS1, METTL5, MTMR12,
RPL38, PYGO2, PLPP3, COG8, UBE2H, FAM124A, GNAI1, SCO2, MIPOL1, MYO18A, XTBD1, ZNF607, TAF13, MARCKSL1, B3GALNT2, PCDHA8, PSPH, LOC339874, NCBP2, CCL16, LMNB1, GAA, BUB1B, EOGT, ATP6V1D,
ELOVL6, DNAJC25-GNG10, KLHL3, ZNF670, CTSH, FLJ32224, NEXN, LOC100499467, GSTA4, HOXC10, DNMT3A, KPNA3, CITED2, KLHL28, NOP10, STK11IP, SUMF2, LOC100499227, LOC152217, KAT5, SERPINA12, ARL2BP, ASXL1, MLLT11, SNORA57,
ZNF783, MRNIP, EDEM2, NDUFAF6, CAMTA2, TMEM120A, CTSA, WDR31, ANAPC2, CD24, ATMIN, DHFR, PRPF40B, VKORC1, GTPBP8, CCDC59, LOC145783, RHOT2, H2AC21, CCBE1, PREP, SMIM13, PVR, LOC100125556, MRPS21,
FAM131C, ZCCHC8, PDS5A, FHIT, HCG25, FXR1, TUBB2A, CUX1, PCNA, CT62, RETREG2, QRFP, TGM2, RPTOR, CSKMT, AGAP2, ABCA3, MND1, TMEM52, APOE, ROR2, CCDC144A, ADAMTSL5, LOC100507246, KITLG,
ASF1A, ZC3H7B, RIN1, FRS2, NOL11, KCNH4, ARK2N, PDCD2, PRSS48, MAPT, APBB1, TMEM230, TAOK2, TMEM51-AS1, GLIPR1L2, MT1DP, FCF1, LOC728084, SLC6A6, FASTKD4, EEF1AKMT2, ID1, INTS5, MLLT10, EHD2,
PTPRU, MDC1, NMB, SIPA1, LRP10, KCTD19, LOC63930, CALM1, SNORD32A, SLC13A2, GTSE1-DT, MGME1, FLJ45983, PHLDA1, SRSF9, FAM133B, CSPP1, PDRG1, CEP120, IFT46, ZIM2, NDUFB10, POLDIP2, SNORA17A, MFAP3L,
TMEM41A, GHRL, FADS1, CCDC142, ADCK5, PLEKHJ1, SYNJ2, KCTD6, PMM2, SERPINC1, TOR4A, DTD2, ICA1L, CDC42SE2, ZNF564, RPGR, GMFB, P2RX4, IL17RC, TAMM41, MDP1, DUSP11, RPL5, CDC42BPG, SSNA1,
CCDC40, CEP135, COX20, TPD52L2, MPLKIP, CSRNP1, SNHG32, SLC25A44, DLX1, GPRC5A, SLC25A15, PARP3, TAF1C, MRPL16, ULK3, LOC388796, COMMD2, LOC644246, PDZK1, LOC100287042, TAFA4, VPS37D, SERPINI1, LOC100505549, NDUFA6,
KIAA0513, PKNOX2, AQP11, CABP1, RNF141, SPEF2, ATP5MJ, PARL, C11orf52, AGGF1, SLC9A4, RTTN, IFT20, NFATC3, CUL5, F7, GNB2, COCH, AKR1B1, DENND10, MBL2, AURKA, H2AC17, HUNK, TAF1A,
PTPRK, APOB, RRP1B, PARP14, DBT, SNX24, SCARB1, PRCD, ACSL3, RCAN2, SREK1, RAB6A, GOLT1A, GCHFR, PAFAH2, DOC2GP, FRS3, TARBP1, VCPKMT, CEP290, LOC400084, PDLIM5, PIP5K1C, SIKE1, PPM1F,
DCLRE1B, BLM, IL12A, UQCC3, RPS15, TFG, TMEM14C, GRIN3B, PLXNB3, LOC148189, UBL7, LOC400752, DTWD2, ERO1A, TMEM267, SEMA3F, WRNIP1, MIR3939, UBE2G2, TFF3, INO80D, TRAPPC3, HSD17B11, ZSCAN2, PABIR1,
ELF3, ROR1, LAPTM4A, AQR, SLC38A2, PCID2, COA3, TADA1, TBCK, CHD1L, GJC3, OVCA2, CD8A, TIPARP, SLC61A1, NBPF10, LOC100507466, DRG2, ZNF860, PCNX1, BCL7C, NEU4, ZNF284, LINC00261, TCTN3,
CREM, FGA, FAM204A, CRYBB2P1, LOC554206, ATP1A1-AS1, MAPK14, RNF39, GSTA2, KCNQ1OT1, TOX4, SERPINF1, LOC84989, MPZL2, ITGA10, HBEGF, ZNF615, ZNF398, METAP1D, TEN1-CDK3, SEMA5B, OSBPL3, NLRX1, LOC285375, LOC100506385,
PWP1, CRKL, AP4E1, ARMC7, TRIP11, ASB16-AS1, SLC5A3, GNAI3, HAUS6, SYS1-DBNDD2, MAP4K5, PPARD, LACTB2, WDPCP, C8A, DHRS4, UNC79, LINC00313, FXN, VIL1, TMCO6, SNX10, ZNF593, PTPRE, MPPE1,
NDUFAF4, TRIAP1, PBLD, SRRM3, THOC1, DMXL1, NAPB, ECHDC2, EP400, SEPTIN10, SNORD114-21, MIEN1, APOO, RBM15B, PTP4A1, DMAP1, CREB3L4, RASGEF1C, SARAF, MAML2, DHRS1, TMEM208, CPSF1, CCDC144BP, MARCHF7,
BICRA, LCAT, MAN2B2, LAMP2, LOC100505933, EDAR, DYNLT2, COMTD1, SPRED2, LOC100132273, SCAF11, CATSPERG, SYN3, PCDHGA12, SMCO4, RABGEF1, FTSJ3, SMAD3, TTC39A, BORCS5, BIK, EML5, CLU, LPAR1, ERCC3,
EPB41L2, APOC3, NIPSNAP2, RHBDD2, RALGAPB, TMEM255B, BARX2, TRIM14, RNF216, ETFRF1, ENC1, DAB1, CFAP68, DAPK3, CNKSR3, EXOG, ERLN, SERPINE1, RNU4ATAC, SLC30A6, ZNF625-ZNF20, ZNF410, CAVIN2, TTLL1, GEMIN4,
RBKS, SLC39A14, MTERF4, SLC5A9, CCDC149, BMP4, GPBAR1, LOC100507564, E2F6, PCP4, MAP4K2, DPH3, LOC643650, DHRS4L1, RSAD1, CAB39L, LINC00240, MAN1B1, LOC386758, TRIM24, PRAME, SPHK1, EFNA1, ZNF12, ODAD3,
KCNJ6, ABCA15P, NMU, GTF2H2C_2, TLL2, NAPEPLD, MRPS24, SAAL1, PLEKHA8P1, GLS, R3HCC1, MIR1915, ZNF697, IDH1, MYO6, PYROXD1, MIR22, NBN, SEPTIN11, MAP3K20, ANGPTL1, OS9, DNAJC9, RFFL, SERPINA10,
RSL24D1, ZNF764, ZNF563, ITGB3, COQ10B, LMO1, PON3, FGFBP2, SETDB1, CYB561D1, PRELID2, DCAF7, CCDC83, RWDD2B, VWA2, H3C10, DNPH1, SYCE3, STIM2, EXOSC6, ABHD6, DFFB, N4BP2, VPS4A, RPL10A,
ERRFI1, IFI35, SYNJ2BP-COX16, MIR3655, FLYWCH2, RMDN3, REXO2, GPX4, ZC3H4, GGT7, LOC439949, PCDHGC3, MPZL3, CCR1, WDR33, CAMK1, SGO2, FKBP10, LRRC71, NUBP2, CEACAM1, SLC39A11, CIB2, LRRC1, PFKFB2,
ITGA6, FOS, METTL2B, C12orf57, POLR2D, BNIP1, LOC729156, INSYN2B, IFNGR1, TRIB2, TTPAL, TOMM7, RUBCN, IFT81, SAR1B, HAL, PA2G4, FAM3C, UGT2B4, JADE3, MYADM, LOC730102, WASL, XPNPEP3, ZNF600,
COL6A4P1, DNAJC12, ROCK1P1, WNT9B, LIN7B, LINC02389, HS1BP3, STEAP1B, TRIP13, CFAP20, PTPRM, KLHDC2, ZNF114, LOC285626, DKK1, STEAP2, BAMBI, LRRC36, STEAP1, PFAS, USP6NL, BCAM, GJB1, SPATA2L, CROT,
HPS6, NBR2, REPIN1, B4GALT3, ZNF205, HELQ, ID2, PSMB4, PCDH15, MAT2B, SNORD111B, MTIF2, ZNF625, LRWD1, PDZD9, ZNF350, SYT8, RAD51C, PODNL1, CATIP, CYREN, CHD9, NSMCE4A, PPP1R9A, MPPED2,
GSS, GDPD2, TDRD7, SFI1, DAPK1, TNFRSF10A, DCP1A, RBBP9, ZNF23, ZNF2, REPS1, SLIT1, EPAS1, HAAO, ZNF668, UBE2L6, OXTR, DNAAF2, ZNF490, ALAD, LINC00111, PTBP2, HP, CRYL1, SNAR-G1,
COBLL1, ARSA, RBBP8NL, SDC1, FNDC3B, RPP40, NOM1, SCAF8, HSPA14, NAAA
